Organism: Homo sapiens
Source: Harmonizome

bradykinin receptor activity: BDKRB1, BDKRB2
  Combining with bradykinin to initiate a change in cell activity. (Gene Ontology, GO_0004947)
2-acylglycerol o-acyltransferase activity: DGAT1, DGAT2, MOGAT1, MOGAT2, MOGAT3
  Catalysis of the reaction: acyl-CoA + 2-acylglycerol = CoA + diacylglycerol. (Gene Ontology, GO_0003846)
3alpha,7alpha,12alpha-trihydroxy-5beta-cholestanoyl-coa 24-hydroxylase activity: ACOX2
  Catalysis of the reaction: (25R)-3alpha,7alpha,12alpha-trihydroxy-5beta-cholestan-26-oyl-CoA + H2O + acceptor = (24R,25R)-3alpha,7alpha,12alpha,24-tetrahydroxy-5beta-cholestan-26-oyl-CoA + reduced acceptor. (Gene Ontology, GO_0033791)
nadh pyrophosphatase activity: ENPP1, ENPP3, NUDT12
  Catalysis of the reaction: NADH + H2O = AMP + NMNH + 2 H+. (Gene Ontology, GO_0035529)
nadph-adrenodoxin reductase activity: FDXR
  Catalysis of the reaction: oxidized adrenodoxin + NADPH + H+ = reduced adrenodoxin + NADP+. (Gene Ontology, GO_0015039)
ribosomal s6-glutamic acid ligase activity: UBE2M
  Catalysis of the posttranslational transfer of one or more glutamic acid residues to the C-terminus of ribosomal protein S6. (Gene Ontology, GO_0018169)
catechol o-methyltransferase activity: COMT, LRTOMT
  Catalysis of the reaction: S-adenosyl-L-methionine + a catechol = S-adenosyl-L-homocysteine + a guaiacol. (Gene Ontology, GO_0016206)
cholate-coa ligase activity: SLC27A5
  Catalysis of the reactions: (1) ATP + cholate + CoA = AMP + diphosphate + choloyl-CoA and (2) ATP + (25R)-3alpha,7alpha,12alpha-trihydroxy-5beta-cholestan-26-oate + CoA = AMP + diphosphate + (25R)-3alpha,7alpha,12alpha-trihydroxy-5beta-cholestanoyl-CoA. (Gene Ontology, GO_0047747)
metal chelating activity: APOE
  The formation of bonds from two or more atoms within the same ligand to a metal atom in complexes in which the metal is part of a ring. (Gene Ontology, GO_0046911)
interleukin-33 receptor activity: IL33R
  Combining with interleukin-33 and transmitting the signal from one side of the membrane to the other to initiate a change in cell activity. (Gene Ontology, GO_0002114)
bis(5'-nucleosyl)-tetraphosphatase (asymmetrical) activity: NUDT2
  Catalysis of the reaction: P(1),P(4)-bis(5'-nucleosyl)tetraphosphate + H2O = NTP + NMP. Acts on bis(5'-guanosyl)-, bis(5'-xanthosyl)-, bis(5'-adenosyl)- and bis(5'-uridyl)-tetraphosphate. (Gene Ontology, GO_0004081)
quinine 3-monooxygenase activity: CYP3A4
  Catalysis of the reaction: H(+) + NADPH + O(2) + quinine = 3-hydroxyquinine + H(2)O + NADP(+). (Gene Ontology, GO_0050591)
nad(p)+ nucleosidase activity: BST1, CD38
  Catalysis of the reaction: NAD(P)+ + H2O = ADP-ribose(P) + nicotinamide. (Gene Ontology, GO_0050135)
urotensin ii receptor activity: UTS2R
  Combining with urotensin II to initiate a change in cell activity. (Gene Ontology, GO_0001604)
(s)-limonene 6-monooxygenase activity: CYP2C19, CYP2C9
  Catalysis of the reaction: (-)-limonene + NADPH + H+ + O2 = (-)-trans-carveol + NADP+ + H2O. (Gene Ontology, GO_0018675)
guanylate cyclase inhibitor activity: NHERF4
  Stops, prevents or reduces the activity of guanylate cyclase. (Gene Ontology, GO_0030251)
tryptophan-trna ligase activity: WARS1, WARS2
  Catalysis of the reaction: ATP + L-tryptophan + tRNA(Trp) = AMP + diphosphate + L-tryptophanyl-tRNA(Trp). (Gene Ontology, GO_0004830)
ferritin receptor activity: SCARA5
  Combining with ferritin, and delivering ferritin into the cell via endocytosis. (Gene Ontology, GO_0070287)
aconitate decarboxylase activity: ACOD1
  Catalysis of the reaction: cis-aconitate + H(+) = CO(2) + itaconate. (Gene Ontology, GO_0047613)
fad-amp lyase (cyclizing) activity: TKFC
  Catalysis of the reaction: FAD = AMP + riboflavin cyclic-4',5'-phosphate. (Gene Ontology, GO_0034012)
oleoyl-[acyl-carrier-protein] hydrolase activity: FASN, OLAH
  Catalysis of the reaction: oleoyl-[acyl-carrier protein] + H2O = [acyl-carrier protein] + oleate. (Gene Ontology, GO_0004320)
biotin-protein ligase activity: HLCS
  Catalysis of the reaction: ATP + biotin + protein = AMP + diphosphate + biotin-protein. (Gene Ontology, GO_0018271)
vasoactive intestinal polypeptide receptor activity: ADCYAP1R1, VIPR1, VIPR2
  Combining with vasoactive intestinal polypeptide to initiate a change in cell activity. (Gene Ontology, GO_0004999)
uridine phosphorylase activity: UPP1, UPP2
  Catalysis of the reaction: uridine + phosphate = uracil + alpha-D-ribose 1-phosphate. (Gene Ontology, GO_0004850)
inosine-diphosphatase activity: NUDT16
  Catalysis of the reaction: IDP + H2O = IMP + phosphate. (Gene Ontology, GO_0090450)
formimidoyltetrahydrofolate cyclodeaminase activity: FTCD
  Catalysis of the reaction: 5-formimidoyltetrahydrofolate + 2 H(+) = 5,10-methenyltetrahydrofolate + NH(4)(+). (Gene Ontology, GO_0030412)
cyclo-ligase activity: GART
  Catalysis of the joining of two groups within a single molecule via a carbon-nitrogen bond, forming heterocyclic ring, with the concomitant hydrolysis of the diphosphate bond in ATP or a similar triphosphate. (Gene Ontology, GO_0016882)
atp citrate synthase activity: ACLY, SUCLG1
  Catalysis of the reaction: acetyl-CoA + ADP + H(+) + oxaloacetate + phosphate = ATP + citrate + CoA. (Gene Ontology, GO_0003878)
d-amino-acid oxidase activity: DAO, DDO
  Catalysis of the reaction: a D-amino acid + H2O + O2 = a 2-oxo acid + NH3 + hydrogen peroxide. (Gene Ontology, GO_0003884)
alpha-1,4-n-acetylgalactosaminyltransferase activity: EXTL2
  Catalysis of the transfer of an N-acetylgalactosaminyl residue from UDP-N-acetyl-galactosamine to an acceptor molecule, forming an alpha-1,4 linkage. (Gene Ontology, GO_0035248)

Collection: GO Molecular Function Annotations 2015
